urinary tract obstruction
Caenorhabditis elegans, Alliance of Genome Resources disease annotations

Identifier: DOID:5200
Synonyms: obstructive uropathy; urinary obstruction
Parent terms: is a urinary system disease
Child terms with annotated genes: ureteropelvic junction obstruction (3); hydronephrosis (21); urethral obstruction (10); bladder neck obstruction (8); ureteral obstruction (38)
Evidence codes: IEA electronic annotation

Associated genes (1):
- adt-3 (Peptidase M12B domain-containing protein): implicated via orthology, IEA based on Adamts1 (Mmu)

Further genes annotated to more specific terms (64):
- cyp-29A4 (Cytochrome P450)
- cyp-13A3 (Putative cytochrome P450 CYP13A3)
- argn-1 (Arginase)
- asic-1 (Degenerin-like protein asic-1)
- ctl-1 (Catalase-2)
- cyp-13A5 (Putative cytochrome P450 CYP13A5)
- K03B8.6 (uncharacterized protein)
- Y94A7B.11 (Reactive oxygen species modulator 1)
- hif-1 (Hypoxia-inducible factor 1;PAS domain-containing protein)
- ntr-2 (Nematocin receptor 2)
- cyp-13A8 (Putative cytochrome P450 CYP13A8)
- F53E2.2 (Actin-depolymerizing factor 1)
- abl-1 (F-actin binding domain-containing protein;Tyrosine-protein kinase;Tyrosine-protein kinase abl-1)
- cyp-13A11 (Cytochrome P450)
- ctl-3 (Catalase)
- bec-1 (Beclin homolog)
- ntr-1 (G-protein coupled receptors family 1 profile domain-containing protein;Nematocin receptor 1)
- zmp-6 (Peptidase metallopeptidase domain-containing protein)
- cyp-13A10 (Putative cytochrome P450 CYP13A10)
- hsp-4 (Endoplasmic reticulum chaperone BiP homolog;Heat shock 70 kDa protein D)
- srp-2 (Serpin domain-containing protein)
- acn-1 (Inactive angiotensin-converting enzyme-related protein)
- cyp-13A2 (Putative cytochrome P450 CYP13A2)
- del-1 (Amiloride-sensitive sodium channel subunit alpha;Degenerin del-1)
- cyp-13B2 (Cytochrome P450)
- unc-8 (Degenerin unc-8)
- hsp-3 (Heat shock 70 kDa protein C)
- cri-2 (Putative metalloproteinase inhibitor tag-225)
- ser-5 (G-protein coupled receptors family 1 profile domain-containing protein)
- unc-105 (Degenerin-like protein unc-105)
- del-4 (Amiloride-sensitive sodium channel)
- cyp-13A4 (Putative cytochrome P450 CYP13A4)
- dop-1 (Dopamine receptor 1)
- ctl-2 (Peroxisomal catalase 1)
- cyp-13A12 (Cytochrome P450)
- F56C11.3 (Sulfhydryl oxidase)
- bnc-1 (Basonuclin zinc finger protein homolog)
- ced-3 (Cell death protein 3 subunit p17)
- pvf-1 (Platelet-derived growth factor (PDGF) family profile domain-containing protein)
- pak-1 (Serine/threonine-protein kinase pak-1)
- asic-2 (Degenerin-like protein asic-2)
- sod-2 (Superoxide dismutase)
- srp-6 (Serpin domain-containing protein)
- srp-7 (Serpin domain-containing protein)
- mpk-1 (Mitogen-activated protein kinase mpk-1)
- srp-8 (Serpin domain-containing protein)
- ser-1 (G-protein coupled receptors family 1 profile domain-containing protein)
- dbl-1 (Protein dbl-1)
- let-363 (Target of rapamycin homolog)
- dop-4 (Dopamine receptor 4)
- akt-2 (Serine/threonine-protein kinase akt-2)
- acy-4 (adenylate cyclase)
- cyp-13A1 (Putative cytochrome P450 CYP13A1)
- parp-1 (Poly)
- cyp-25A2 (Cytochrome P450)
- deg-1 (Degenerin deg-1)
- cyp-13A7 (Putative cytochrome P450 CYP13A7)
- romo-1 (Reactive oxygen species modulator 1)
- mec-4 (Degenerin mec-4)
- sod-3 (Superoxide dismutase)
- cyp-13A6 (Putative cytochrome P450 CYP13A6)
- akt-1 (Serine/threonine-protein kinase akt-1)
- mec-10 (Degenerin mec-10)
- cyp-13B1 (Putative cytochrome P450 cyp-13B1)
